hyperosmotic stress resistance: decreased (glucose)
Saccharomyces cerevisiae S288C, Saccharomyces Genome Database phenotype annotations

Parent terms: is a hyperosmotic stress resistance: decreased

Genes whose perturbation gives this phenotype (1):
- SOD1 (superoxide dismutase SOD1): null, classical genetics PMID:30166576
